Organism: Bos taurus
Source: Gene Ontology annotations
Aspect: cellular component
Evidence codes: IBA biological aspect of ancestor; IEA electronic annotation; ISS sequence or structural similarity

Genes annotated directly (5):
- RNF19B (ring finger protein 19B): is active in, IBA
- LOC616323 (uncharacterized LOC616323): colocalizes with, IBA
- SERPINB1 (serpin family B member 1): located in, ISS; IEA
- CALR (calreticulin): located in, ISS; IEA
- NKG7: located in, ISS; IEA

Genes annotated directly: located in, IEA (4):
LAMP1, PRF1, STXBP2, TIAL1

Further genes annotated to more specific terms (1):
ARL8B

GO term: cytolytic granule
A specialized secretory lysosome that is present in cells with cytolytic capability such as cytotoxic T lymphocytes and natural killer cells. Cytolytic granules mediate the storage and regulated excretion of lytic molecules for killing of target cells.
Identifier: GO:0044194
Parent terms: is a lysosome
Child terms with annotated genes: cytolytic granule membrane (4)
